GO term: acetyl-CoA C-myristoyltransferase activity
Species: Bos taurus
Database: Gene Ontology annotations
Description: Catalysis of the reaction: myristoyl-CoA + acetyl-CoA = 3-oxopalmitoyl-CoA + CoA.
Identifier: GO:0050633
Parent terms: is a myristoyltransferase activity
Aspect: molecular function
Evidence codes: IEA electronic annotation; ISS sequence or structural similarity

Genes annotated directly (3):
- ACAA1 (acetyl-CoA acyltransferase 1): enables, IEA
- SCP2 (sterol carrier protein 2): enables, IEA; ISS
- HADHB (hydroxyacyl-CoA dehydrogenase trifunctional multienzyme complex subunit beta): enables, ISS; IEA
